Organism: Homo sapiens
Source: Enrichr library PFOCR Pathways 2023
Set type: genes read from a pathway figure of a published paper
Resource: https://pfocr.wikipathways.org/

Genes (15):
- AANAT (aralkylamine N-acetyltransferase)
- ATRN (attractin)
- EDF1 (endothelial differentiation related factor 1)
- FIZ1 (FLT3 interacting zinc finger 1)
- FLT1 (fms related receptor tyrosine kinase 1)
- HNRNPK (heterogeneous nuclear ribonucleoprotein K)
- IGF1 (insulin like growth factor 1)
- LIF (LIF interleukin 6 family cytokine)
- NCOA2 (nuclear receptor coactivator 2)
- PRKN (parkin RBR E3 ubiquitin protein ligase)
- RHO (rhodopsin)
- RHOD (ras homolog family member D)
- RORB (RAR related orphan receptor B)
- SMAD4 (SMAD family member 4)
- TMEM37 (transmembrane protein 37)

Set: PMC6846243 F7
Study: PMC6846243
